# long-term synaptic potentiation (GO:0060291)

Organism: Danio rerio
Source: FishEnrichr library GO Biological Process 2018
Set type: genes annotated to a Gene Ontology biological process

Genes (13):
shank3b, LOC571043, grin2aa, si:ch1073-450f2, grin2ab, shank2b, slc24a2b, shank1, grin2da, shank3a, slc24a1, grin2cb, grin2bb
